CSRNP1 (cysteine and serine rich nuclear protein 1)
Homo sapiens, ChEA3 tissue library, pancreas

Content: genes co-expressed with the factor in samples of this tissue

Co-expressed genes (300):
PNPLA8, ZBTB43, CRY2, MOAP1, SLC25A25, NR1D2, CHMP1B, STX12, H3-3B, OSCP1, EAF1, APBB1, TIPARP, KLF9, LHFPL4, IPPK, RASGEF1B, GABARAPL1, ZRANB1, DYNLT3, CRY1, IL6R, TMEM167B, UBL3, AC152010.1,
PIGA, BAG5, SARAF, PITHD1, CYLD, E2F6, ARFGAP3, SLC71A1, USP38, IL13RA2, TSPYL2, RAB21, WDR37, IFT57, FBXO33, CIRBP, CAND2, MYLIP, TADA2B, NXF2B, UFM1, DDX24, FBXO21, HERPUD1, COQ10B,
CPEB4, FICD, DNAJB9, BCLAF1, RANBP6, ZNF639, PELO, DYNC1I1, SGMS2, CDK20, ARFIP2, DNAL1, UBE2FP1, TMEM132D, HAPSTR1, C9orf72, ALKBH5, KLF10, SEC22C, MRAP2, SESN2, AC010980.2, SUCO, MAPK8IP1, ZNF410,
GARIN4, FBXL5, RETREG1, KLF11, KBTBD4, RORC, MUL1, SCG5, FEM1B, CFAP184, SBDS, PPP2R2D, SGSM1, DNAH7, RAB18, TRAF3IP2, PALS2, GPRIN1, APOH, DYRK1A, NOX5, TMEM200A, ABCG1, SAXO2, ZNF24,
PTBP2, MPP2, UBXN10, ZNF658, PCDH17, SERINC1, ZNF622, DNTTIP2, KLHL11, COG3, ZBTB10, CLU, RFK, PPP1R15B, LGI3, ZNF776, HSPA13, MACO1, DNAJC3, ANKRD42, SLC9D1, TBC1D15, CLGN, RP11-635O16.1, ATF3,
ISCA1, RP3-403A15.5, NECAP1, SDE2, VAPA, ACP3, ZNF331, PRDM4, SIAH1, DNAJB14, ZFAND5, RPS9P1, NDRG4, GPRASP2, ARIH2, SAMD8, SLC30A9, CPQ, GPAT4, EXOC8, ZC3H12C, ARPP19, TOGARAM1, ZNF165, ZIM2,
EPC2, BLTP3B, ZIK1, SYT5, HYDIN, RAB39B, MTCH1, TBC1D9, ZNF398, TMX4, NAP1L2, CHPF2, SLC1A4, RNF180, CAMKK1, FAM171B, SYT4, HLF, ZNF263, LRIG1, RP1-131F15.2, DUSP1, MAPK6, PLEKHF2, CCDC149,
TRIM39, SNRK, BICD1P1, CEBPG, RAB11FIP1, JUN, TAF7, FGFR1, ZDBF2, BTBD8, WDR45B, MCPH1, RRAGD, PIK3IP1, ZNF554, TMF1, TVP23B, LZTFL1, NXF2, AMER2, CCDC181, FAM135B, USP16, TOR1AIP1, RORA,
GEM, KLHL24, TBK1, C22orf42, BSDC1, RGS22, ZFP37, SPATA7, SRSF5, ZNF667, RUNDC3A, UBE3A, PEX5, TDRD9, PRSS45P, RAB5A, CDS2, OTUD1, IL13, SEC24D, BTBD3, CIART, YAP1P1, TEF, ESRRB,
ATXN1L, HNRNPDL, NR1D1, PPP3CC, ZNF44, AFTPH, LEMD3, SLC22A17, TCP11X2, WTAP, BMERB1, GPRASP1, KCTD18, SLC3A2, CTD-2554C21.2, PELI1, SNX9, ARHGAP44, NAA30, HNRNPH2, AF011889.5, MAP9, DNAJA4, NRIP1, DCAF16,
NAT16, GAB2, RAB2A, PPP1R15A, TMED2, R3HCC1, PRDX3P1, RNF139, ATP6V0D1, GOLGA2P9, STX3, ETNK2, NDUFB4P6, PPP4R2, ADGRV1, ATF6, UBE2D3, DLGAP3, MID2, MATR3, IFNGR1, ABTB3, CRMP1, PDE12, OLFM1,
RP11-779O18.2, SDC2, AMFR, ECPAS, ARHGAP12, CFAP65, PCBP3, CHIC2, ATP6V1H, CEP85L, GOLGA5, ANKRD6, TULP4, TMED3, SLC35B1, NEU1, TMED7, CHMP2B, GDAP1, CGRRF1, ABHD13, RP11-452K12.6, SARS1, CLN8, SARM1
